EBPL (Homo sapiens): relations recorded in curated interaction databases

EBPL interacts with DEPDC1B (IntAct/BioGRID) [PMID 21988832]; EBP (HPRD) [PMID 12760743]; HNRNPU (IntAct/BioGRID) [PMID 30021884]; NLGN3 (IntAct/BioGRID) [PMID 25464930].